phosphatidylserine decarboxylase activity
Drosophila melanogaster, Gene Ontology annotations

Catalysis of the reaction: H+ + phosphatidyl-L-serine = CO2 + phosphatidylethanolamine.

Identifier: GO:0004609
Parent terms: is a carboxy-lyase activity
Aspect: molecular function
Evidence codes: IBA biological aspect of ancestor; IEA electronic annotation; IMP mutant phenotype

Genes annotated directly (1):
- Pisd (Phosphatidylserine decarboxylase): enables, IMP (part of phosphatidylethanolamine biosynthetic process) PMID:33064773; IMP PMID:39680501; IEA; IBA
